Organism: Homo sapiens
Source: Enrichr library Azimuth 2023
Set type: marker genes of a cell type
Resource: https://azimuth.hubmapconsortium.org/

Genes (9):
AC012368.1, CD40, DNAJC10, ELL3, LOXL2, MEF2B, SUGCT, SUSD3, SYBU

Gene list: Tonsil-L1-Germinal Center B
